Organism: Rattus norvegicus
Source: Gene Ontology annotations
Aspect: biological process
Evidence codes: IBA biological aspect of ancestor; IDA direct assay; IEA electronic annotation; ISO sequence orthology; ISS sequence or structural similarity

Genes annotated directly (14):
- Eif2b2 (eukaryotic translation initiation factor 2B subunit beta): involved in, IDA PMID:9341116
- Hsp90aa1: involved in, ISS
- Psip1 (PC4 and SRSF1 interacting protein 1): involved in, ISS; ISO
- Eif2b1 (eukaryotic translation initiation factor 2B subunit alpha): involved in, IDA PMID:9341116
- Sod1 (superoxide dismutase 1): acts upstream of or within, ISO | involved in, ISS
- Trpv1 (transient receptor potential cation channel, subfamily V, member 1): acts upstream of or within, IDA PMID:10201375; ISO
- Gclc (glutamate-cysteine ligase, catalytic subunit): involved in, ISS; IEA; ISO
- Eif2b4 (eukaryotic translation initiation factor 2B subunit delta): involved in, IDA PMID:9341116
- Ckm (creatine kinase, M-type): involved in, ISS
- Hspa2: involved in, ISS
- Eif2b3 (eukaryotic translation initiation factor 2B subunit gamma): involved in, IDA PMID:9341116
- Crnn (cornulin): involved in, IEA; ISO
- Eif2b5 (eukaryotic translation initiation factor 2B subunit epsilon): involved in, IDA PMID:9341116; ISS; IEA; ISO
- Lrp11 (LDL receptor related protein 11): involved in, IEA; ISO

Genes annotated directly: involved in, IEA (4):
Dnaja1 Dnaja2 Dnaja3 Dnaja4

Genes annotated directly: involved in, ISO (11):
- Cntnap2 (contactin associated protein 2)
- Trpm2 (transient receptor potential cation channel, subfamily M, member 2)
- Igf1 (insulin-like growth factor 1)
- Mill1 (MHC I like leukocyte 1)
- Map2k7 (mitogen activated protein kinase kinase 7)
- Mtor (mechanistic target of rapamycin kinase)
- Akt1 (AKT serine/threonine kinase 1)
- Scn11a (sodium voltage-gated channel alpha subunit 11)
- Nos1 (nitric oxide synthase 1)
- Nmi (N-myc (and STAT) interactor)
- Mill2 (MHC I like leukocyte 2)

Genes annotated directly: acts upstream of or within, ISO (13):
Hspa1b, Slco1b2, Asic3, Hpcal4, Casq1, Hspa1a, Pirt, Calca, Osm, Tp53inp1, Hsf1, P2rx3, Scn2b

Genes annotated directly: involved in, IBA (5):
Cryab, Hspb2, Hspb6, Cryaa, Hspb1

Further genes annotated to more specific terms (59):
Ano1 Arpp21 Atp2a2 Atxn3 Bag3 Cdkn1a Cetn1 Cftr Clpb Cxcl10 Daxx Dhx36 Dhx9 Dnajb1 Eef1d Eif2s1 Fgf1 Hdac2 Hikeshi Hmox1 Hsbp1 Hsbp1l1 Hsf3 Hsp90ab1 Hspa8
Hspd1 Htra2 Ier5 Il1a Il1r1 Irak1 Lyn Mki67 Myof Nf1 Nos3 Nup160 Pdcd6 Pdcl3 Pmp22 Prkaca Ptgs2 Rasa3 Rbbp7 Scara5 Slc52a3 Slu7 St8sia1 Stac Stub1
Sumo1 Tfec Tp53 Tpr Trpa1 Trpv4 Vcp Xylt1 Ywhae

GO term: response to heat
Any process that results in a change in state or activity of a cell or an organism (in terms of movement, secretion, enzyme production, gene expression, etc.) as a result of a heat stimulus, a temperature stimulus above the optimal temperature for that organism.
Identifier: GO:0009408
Parent terms: is a response to stress; is a response to temperature stimulus
Child terms with annotated genes: heat acclimation (6); cellular response to heat (65)
